# negative regulation of protein polymerization

Organism: Homo sapiens
Source: Harmonizome dataset GO Biological Process Annotations 2015
Set type: biological process

Any process that stops, prevents, or reduces the frequency, rate or extent of the process of creating protein polymers. (Gene Ontology, GO_0032272)

Genes (53):
ADD1, ADD2, ARFGEF1, AVIL, CAPG, CAPZA1, CAPZA2, CAPZA3, CAPZB, CLIP3, DMTN, EML2, EPS8, FHOD3, FKBP4, GSN, INPP5J, KANK1, LMOD1, LMOD2, LMOD3, MAPRE1, MYADM, PFN1, PFN2,
PRKCD, RDX, SCIN, SLIT2, SNCA, SPTA1, SPTAN1, SPTB, SPTBN1, SPTBN2, SPTBN4, SPTBN5, STMN1, STMN2, TBCD, TMOD1, TMOD2, TMOD3, TMOD4, TMSB10, TMSB4X, TMSB4Y, TRIOBP, TWF1, TWF2,
VDAC2, VIL1, VILL

Link: http://amigo.geneontology.org/amigo/term/GO:0032272
